TCF4 (transcription factor 4)
Homo sapiens, ChEA3 tissue library, osteoblast

Content: genes co-expressed with the factor in samples of this tissue

Co-expressed genes (300):
EEPD1, TGFBR3, PTPRS, MAP3K4, NINL, SPIDR, YPEL4, SNX27, STAT5A, TMT1A, PSMD10P3, STAT3, RELL1, TIGD2, RNF213, ARID1B, DHRS3, CHD6, LAMA4, GUSBP4, RETREG3, KPNA6, H6PD, TXLNA, FOXO3,
B3GNT9, MITF, SZT2, IGSF10, CYP2T1P, CLDN23, INSR, RHOBTB3, ZNF516, PIK3R1, DENND2B, EVC2, MTR, RAF1P1, KANSL1, DIAPH2, C1RL, ABCA6, KANK1, PGM5, DAPK2, STEAP2, SLC35F6, LBH, C4BPAP2,
SSH2, ITGB8, KIAA1614, SLC7A5P2, DYRK1A, RAP2B, CASTOR2, CUL9, TNRC6B, FBXW7, DPYD, DNM1P47, H2BC6, SLC27A1, TAS1R3, FUT8, DPYSL2, FAM20A, IL6ST, PCDH18, RUNX1T1, SLC9A9, SHOX, PDXK, TBC1D16,
KCNJ2, HMGB3P2, RP11-175B9.2, TRIM17, TCF20, EPHX2, AC011295.1, MAGI2, MEIS3P1, NFIA, PHKG1, RC3H1, FBXO21, TMEM64, MTHFR, RLIMP1, VSIG10, RREB1, CYP7B1, CARMIL1, AC010240.2, GBP2, GRAMD4, ZZEF1, FRRS1,
PATJ, SCN1A, ZNF746, ARSD, PPP3CA, SBNO2, CROCCP2, PDE4B, CLUHP3, ARID3A, CDHR5, MARCHF8, ABCA9, TOR1AIP2, RIN2, CHD2, STK11, NYNRIN, RP11-467J12.3, AMFR, SNX18, IRF2BP2, AC007679.4, RP11-154D3.1, RETREG2,
RP11-235E17.2, RP11-574F21.3, OBSL1, ADCY3, KLF15, EIF4B, STOM, OSBPL5, PLEKHM2, ACSL5, AKAP13, STAT2, ARHGAP20, BRF1, EEF1A1P3, GOLGA3, ACSS3, ALDH3B1, GJD3, NFATC4, BMP2K, HUWE1, RP11-28O3.1, MAP3K12, TRANK1,
PPL, MATN2, HERC1, IRF2, MAN1A1, ZNF8, MTRNR2L3, LY75-CD302, GNAI1, NUMA1, KLHL36, MYCBP2, UBR5, VIT, TPST1, SNX29, C19orf67, RP11-458D21.5, PDGFRA, CYP27A1, UBE4B, EML2, RPL7P52, THSD7A, AVIL,
VPS13D, RPL3P6, ACACB, SCN2A, ACVRL1, ACTR3C, TSC1, BNC2, KIF26B, FNDC3A, SLC2A3P2, H4C8, SLC35E2A, DBP, ZDHHC4P1, EIF4BP5, RP11-288H12.3, CEP295NL, CABIN1, CSPG4P11, RBM15, APBB1IP, PELI2, ZFP91-CNTF, KMT2C,
HIP1R, SAMD11P1, H2BC4, ADM, ABCA5, KIAA0513, ERMP1, H2AC7, AC010980.2, CEBPD, SEBOX, IRS1, RP11-324F21.1, CDS2, MEIS1, IFT140, RASL11A, EVA1C, POM121L7P, KIZ, SULT1C2, TUB, TNFAIP2, AC003080.4, SLC16A5,
SBF2, H2BC21, TTC7A, CSNK1A1, UTRN, PPP2R3A, PTEN, CTB-179I1.1, DRAM1, DPT, AP5B1, NXNL2, TSHZ1, MYLK, HOXA10, TRIM2, ARAP1, HERC2, MLH3, POLM, PTPRQ, DDX18P5, ERMAP, RP11-680G24.4, OMG,
RP11-687F6.4, ZBTB38, FMO3, SOCS3, PLEKHA5, FGF23, ORAI3, IRAK3, IL7, SPATA31G1, DOCK11, PRICKLE2, KLHL24, C1QTNF7, HECA, SHROOM3, CH17-472G23.4, CDHR3, HCG4P11, TBL1XR1, HOXA11, WEE1, MPZL1, HNRNPA1P14, AP000925.2,
TTC39C, GRIA1, CTD-2146O16.1, XPC, SPATA13, ZFP41, PDE1A, SLC12A7, ALDH6A1, INPP5B, RPL7P11, MAVS, RP11-78F17.3, SEPTIN7P1, IL1R1, RP11-16E23.4, CFD, ZBED6, NUTM2B, HSP90AB4P, HSPD1P11, ZBTB20, ADCY4, SMG1P1, PKD1L2
